Organism: Homo sapiens
Source: Enrichr library lncHUB lncRNA Co-Expression
Set type: genes whose expression correlates most with the named gene across public RNA-seq samples
Resource: https://amp.pharm.mssm.edu/lnchub/

Genes (100):
- ACYP2 (acylphosphatase 2)
- AHCYL1 (adenosylhomocysteinase like 1)
- ATP1B2 (ATPase Na+/K+ transporting subunit beta 2)
- BAALC (BAALC binder of MAP3K1 and KLF4)
- CADM4 (cell adhesion molecule 4)
- CCDC163 (CCDC163 homolog)
- CCDC182 (coiled-coil domain containing 182)
- CDK2AP1 (cyclin dependent kinase 2 associated protein 1)
- CERS1 (ceramide synthase 1)
- CFAP107 (cilia and flagella associated protein 107)
- CFAP210 (cilia and flagella associated protein 210)
- CHI3L2 (chitinase 3 like 2)
- CHST10 (carbohydrate sulfotransferase 10)
- CIMAP3 (ciliary microtubule associated protein 3)
- CLU (clusterin)
- CNN3 (calponin 3)
- COA5 (cytochrome c oxidase assembly factor 5)
- CPNE2 (copine 2)
- CRB2 (crumbs cell polarity complex component 2)
- CTNNA2 (catenin alpha 2)
- CTNND2 (catenin delta 2)
- DBX2 (developing brain homeobox 2)
- DCLK2 (doublecortin like kinase 2)
- DENND2A (DENN domain containing 2A)
- DNAAF19 (dynein axonemal assembly factor 19)
- DOK5 (docking protein 5)
- DPF3 (double PHD fingers 3)
- DTNA (dystrobrevin alpha)
- ENKUR (enkurin, TRPC channel interacting protein)
- EPCIP (exosomal polycystin 1 interacting protein)
- FAM181A (family with sequence similarity 181 member A)
- FAM187A (family with sequence similarity 187 member A)
- FAM229B (family with sequence similarity 229 member B)
- FEZ1 (fasciculation and elongation protein zeta 1)
- FGF1 (fibroblast growth factor 1)
- FJX1 (four-jointed box kinase 1)
- FMN2 (formin 2)
- FOXG1 (forkhead box G1)
- FZD3 (frizzled class receptor 3)
- GAP43 (growth associated protein 43)
- GDF1 (growth differentiation factor 1)
- GET1 (guided entry of tail-anchored proteins factor 1)
- GFAP (glial fibrillary acidic protein)
- GPM6B (glycoprotein M6B)
- GPR37L1 (G protein-coupled receptor 37 like 1)
- HEPACAM (hepatic and glial cell adhesion molecule)
- HEPN1 (hepatocellular carcinoma, down-regulated 1)
- IFT46 (intraflagellar transport 46)
- IQCJ-SCHIP1 (IQCJ-SCHIP1 readthrough)
- JAM2 (junctional adhesion molecule 2)
- KCNIP1 (potassium voltage-gated channel interacting protein 1)
- KLHDC8A (kelch domain containing 8A)
- LRRC34 (leucine rich repeat containing 34)
- LRRC55 (leucine rich repeat containing 55)
- MAPK8IP1 (mitogen-activated protein kinase 8 interacting protein 1)
- MDH1B (malate dehydrogenase 1B)
- METRN (meteorin, glial cell differentiation regulator)
- MLC1 (modulator of VRAC current 1)
- MT3 (metallothionein 3)
- NDP (norrin cystine knot growth factor NDP)
- NEK11 (NIMA related kinase 11)
- NIM1K (NIM1 serine/threonine protein kinase)
- NPAS3 (neuronal PAS domain protein 3)
- NR2E1 (nuclear receptor subfamily 2 group E member 1)
- NRCAM (neuronal cell adhesion molecule)
- PCYT1B (phosphate cytidylyltransferase 1B, choline)
- PMP2 (peripheral myelin protein 2)
- POU3F2 (POU class 3 homeobox 2)
- PPIL6 (peptidylprolyl isomerase like 6)
- PPP2CB (protein phosphatase 2 catalytic subunit beta)
- PPP2R2B (protein phosphatase 2 regulatory subunit Bbeta)
- PSRC1 (proline and serine rich coiled-coil 1)
- PTN (pleiotrophin)
- RFX4 (regulatory factor X4)
- RGMA (repulsive guidance molecule BMP co-receptor a)
- RGS6 (regulator of G protein signaling 6)
- SCHIP1 (schwannomin interacting protein 1)
- SCRG1 (stimulator of chondrogenesis 1)
- SEPTIN7 (septin 7)
- SLC1A3 (solute carrier family 1 member 3)
- SLC6A9 (solute carrier family 6 member 9)
- SLCO1C1 (solute carrier organic anion transporter family member 1C1)
- SMARCD3 (SWI/SNF related BAF chromatin remodeling complex subunit D3)
- SPEF1 (sperm flagellar and cilia associated 1)
- SRI (sorcin)
- STK33 (serine/threonine kinase 33)
- SYT11 (synaptotagmin 11)
- TEX26 (testis expressed 26)
- TMEM231 (transmembrane protein 231)
- TMIGD3 (transmembrane and immunoglobulin domain containing 3)
- TPST1 (tyrosylprotein sulfotransferase 1)
- TSC22D4 (TSC22 domain family member 4)
- TTLL9 (tubulin tyrosine ligase like 9)
- TTYH1 (tweety family member 1)
- TUBA1A (tubulin alpha 1a)
- TUBB2B (tubulin beta 2B class IIb)
- WLS (Wnt ligand secretion mediator)
- YWHAE (tyrosine 3-monooxygenase/tryptophan 5-monooxygenase activation protein epsilon)
- ZDHHC15 (zDHHC palmitoyltransferase 15)
- ZNF853 (zinc finger protein 853)

Gene list: FAM181A-AS1
